Set: polb
Species: Homo sapiens
Database: Harmonizome dataset GeneRIF Biological Term Annotations
Description: polymerase (DNA directed), beta. The protein encoded by this gene is a DNA polymerase involved in base excision and repair, also called gap-filling DNA synthesis. The encoded protein, acting as a monomer, is normally found in the cytoplasm, but it translocates to the nucleus upon DNA damage. Several transcript variants of this gene exist, but the full-length nature of only one has been described to date. [provided by RefSeq, Sep 2011] (NCBI Entrez Gene Database, 5423)
Set type: biological term
Association: gene-biological term associations from literature-supported statements describing functions of genes
Measurement: association by literature curation

Genes (3):
- APC (APC regulator of Wnt signaling pathway)
- POLB (DNA polymerase beta)
- POLG2 (DNA polymerase gamma 2, accessory subunit)
